Organism: Homo sapiens
Source: Harmonizome dataset HMDB Metabolites of Enzymes
Set type: metabolite
Association: protein-metabolite associations by manual literature curation
Measurement: association by literature curation

Genes (34):
- CD36 (CD36 molecule (CD36 blood group))
- APOA5 (apolipoprotein A5)
- APOE (apolipoprotein E)
- LIPC (lipase C, hepatic type)
- APOA4 (apolipoprotein A4)
- MGLL (monoglyceride lipase)
- MTTP (microsomal triglyceride transfer protein)
- PLB1 (phospholipase B1)
- LIPA (lipase A, lysosomal acid type)
- APOA1 (apolipoprotein A1)
- PNLIPRP2 (pancreatic lipase related protein 2 (gene/pseudogene))
- SLC27A1 (solute carrier family 27 member 1)
- DGAT2 (diacylglycerol O-acyltransferase 2)
- LIPG (lipase G, endothelial type)
- PNLIP (pancreatic lipase)
- LPL (lipoprotein lipase)
- LIPE (lipase E, hormone sensitive type)
- CPT1A (carnitine palmitoyltransferase 1A)
- PNPLA3 (patatin like domain 3, 1-acylglycerol-3-phosphate O-acyltransferase)
- PNLIPRP1 (pancreatic lipase related protein 1)
- CPT2 (carnitine palmitoyltransferase 2)
- CES1 (carboxylesterase 1)
- LIPF (lipase F, gastric type)
- MOGAT1 (monoacylglycerol O-acyltransferase 1)
- APOC3 (apolipoprotein C3)
- CPT1B (carnitine palmitoyltransferase 1B)
- MOGAT3 (monoacylglycerol O-acyltransferase 3)
- CETP (cholesteryl ester transfer protein)
- MOGAT2 (monoacylglycerol O-acyltransferase 2)
- DGAT1 (diacylglycerol O-acyltransferase 1)
- PNPLA4 (patatin like domain 4, phospholipase and triacylglycerol lipase)
- APOB (apolipoprotein B)
- P4HB (prolyl 4-hydroxylase subunit beta)
- CEL (carboxyl ester lipase)

Gene list: TG(20:4(8Z,11Z,14Z,17Z)/20:4(8Z,11Z,14Z,17Z)/22:6(4Z,7Z,10Z,13Z,16Z,19Z))
Link: http://www.hmdb.ca/metabolites/HMDB55664
